Transcription factor: HSF1 (heat shock transcription factor 1)
Species: Homo sapiens
Database: ChEA3, ARCHS4 co-expression library
Content: the 300 genes whose expression follows the factor's most closely across public RNA-seq samples

Co-expressed genes (300):
SCRIB INTS1 BOP1 CPSF1 SLC2A4RG SF3A2 DVL1 TRAF7 ZNF598 TMEM259 GNB2 PKN1 ERF PRKCSH SCAF1 ARHGDIA ANAPC2 CLUH NELFB AKT1S1 RAVER1 ZNF865 IRAK1 U2AF2 PCNX3
SLC52A2 PRRC2A NACC1 CIC BAG6 MAZ INPPL1 SDF4 SLC4A2 SART1 RPL8 DCAF15 PPP6R1 VARS1 PIEZO1 CAPN15 GRINA TRIM28 ARFGAP1 NCOR2 CENPB ATAD3A RECQL4 REXO1 TELO2
ZDHHC8 SMG5 MAP2K2 PRR12 POLRMT XAB2 RAB1B TNRC18 LMF2 PTPA ADAM15 FLII PSMD3 RPS6KA4 GIPC1 RBM42 HNRNPUL1 SYMPK DDX54 MTA1 BCL9L CARM1 IRF2BP1 ATXN2L BTBD2
CHERP PTPN23 MOGS SACK1H OGFR CLPTM1 NCLN PPP1R16A SBF1 ZNF787 KLF16 SZRD1 RALY CIZ1 PES1 PFKL MAFK RAB5C FBRSL1 REPIN1 PLXNB2 DUS1L SLC25A10 AKT1 RAB35
FBXL19 CLCN7 USP5 PLEC OPLAH SREBF1 DNM2 GANAB NDOR1 SCYL1 FBRS PRPF19 UPF1 EIF4G1 BSG STRN4 HNRNPL TAOK2 SNRNP70 ACTN4 PPP1R14B LRFN4 PNPLA6 UBALD1 HGS
NOC2L MGAT4B CPTP CAPN1 CLASRP NUCB1 MAP3K11 EEF1D PPP1R12C MAF1 RPUSD1 POLD1 HCFC1 H2AX ATN1 ZMIZ2 USP19 TMUB1 CORO1B CTDNEP1 ESRRA INO80E EIF5A LZTS2 GPAA1
DRAP1 INF2 SLC75A1 SH3GL1 CNOT3 CDC42EP1 STK11 TRABD EEF2 RANGAP1 RNF126 DPP7 HDAC10 ZNF512B MED25 CEP170B SRRT CSNK1G2 MYBBP1A RAI1 SBNO2 RHOT2 KMT2B DAPK3 ANKRD52
HDGF ZC3H3 ATP13A1 P4HB DHX37 ZNF768 CYC1 LONP1 PTGES2 MTA2 NEURL4 LMNB2 KDM5C PXN SEPTIN9 APH1A EMD CAPNS1 ATP6V0C HMG20B DAZAP1 TAF6 MIB2 RAD23A EIF4H
FASTK SF1 MINK1 SF3B4 IMPDH1 AGRN RNF40 MED15 CDK16 MEN1 TBC1D9B NIBAN2 TKT EML3 SNRPA SSH3 LRRC59 SLC38A10 ACADVL TTLL12 LAMA5 MAP7D1 MRPL12 PPP1R9B UBA1
ELK1 FPGS RPTOR PHRF1 UBE2M GSK3A WIZ BAX PKD1P1 GCN1 CFL1 TFE3 YKT6 CANT1 CHPF2 LRP5 PKM BCAR1 TAF1C THOP1 ZC3H7B PACSIN3 RPS2P5 NOP53 CSNK1D
PRKACA AP1S1 SMARCD2 SHARPIN TMEM184B KIF1C PIK3R2 HDAC7 EPN1 TLE5 GATAD2A KLC2 GIT1 KIFC2 HMGA1 VPS51 PDLIM7 PGAP6 SMARCB1 SLC27A4 MYO1C UBTF LY6E TCF3 ATXN7L3
EDC4 SEC61A1 MLLT1 ZYX INCENP SENP3 FBXW5 CHTF18 PKN3 EIF3B SH3GLB2 SSBP4 PLEKHM2 SH3BP5L HNRNPUL2-BSCL2 MAST2 EIF3C SNAPC4 MROH1 GAK CDC37 RPS2 EHBP1L1 PRMT1 OGDH
